Transcription factor: ESRRB (estrogen related receptor beta)
Species: Homo sapiens
Database: ChEA3 tissue library, lymphatic
Content: genes co-expressed with the factor in samples of this tissue

Co-expressed genes (300):
ASB5, TSPAN2, SNRPGP2, LGI3, RP11-34P1.2, RPE65, CDK15, AC018738.2, CKMT2, PCDHB4, TMPRSS5, RP11-336N8.3, RP11-190C22.1, AL031664.1, PRRT2, EFHC2, RPS3AP15, IRX2-DT, TMEM35A, RP11-468H14.1, CSDC2, ACTA2, OSR2, MICOS10P3, LDOC1,
RP3-509I19.1, RXRG, CASQ2, RPL5P14, KRT8P15, HTR3C, HSPB3, PLN, RP11-345J13.1, RASL12, GSTA3, MTCO3P13, DCAF12L2, PRELP, RP11-266L9.4, RP11-114H24.2, RP11-57C19.2, GNAL, RERG, GTF2H5, RP11-556O9.4, PNCK, RAB9B, CNN1, RPS27P14,
ZIC4, TCEAL1, FXYD1, HAPLN2, TMEM100, RP4-612C19.1, KCNS2, AC003682.17, CTD-2290C23.1, FAM107A, RNF146, TUBAL3, RHBDL3, RP11-195F19.29, RPL37AP1, CSRP1, OXGR1, ANKDD1B, TENT5B, WIPF3, ATP1A2, FLT1P1, SLC35F1, DAB1, PHYHIP,
KCNMB1, STARD9, ACTG2, OVOL3, FABP3, TPT1P9, FTLP18, NPAS4, RP11-307L3.2, PPP1R14A, HMGN3, SLC26A10P, TUBA3GP, SENP7, RP5-1132H15.3, MFAP4, DES, AC022153.1, RGS16, RIIAD1, RP11-274J2.1, AMIGO2, SMIM19, SELENOW, AC013262.1,
GALNTL5, ZIC1, NXPH3, RP11-60C6.5, KLF11, SH3BGRL, RP3-406A7.5, MTCYBP22, DSTN, PWWP3B, MYLK, B3GAT2, RP11-411B6.6, PDZRN4, ANGPTL1, SLITRK2, RPL34P33, SACK1C, ECEL1P1, RPL26P30, RP11-435F13.2, TCEAL7, HLF, RP11-674I16.1, TMOD1,
AC073055.2, TPM2, PDLIM3, TNFSF13B, MRPL33, RPL5P1, SPEG, MIXL1, ANKRD34C, CNN2P8, RP1-309K20.6, AC010677.5, DNAJC18, PPDPFL, RP11-76H14.2, SH3BGR, COL23A1, LMO3, CCDC170, KRT8P50, RP11-481H12.1, TAGLN, EDIL3, LCE3D, RP5-988G15.1,
COXFA4, MYL9, KLF4, UBE2V2P3, FMOD, MTND2P8, NF1P8, MED15P6, LNP1, OR7E125P, CDADC1, MYADML, ENTREP1, PIGUP1, RP13-258O15.1, CTD-2213F21.1, CRYAB, MAFF, MATN2, NMNAT2, APOBEC3D, PIGY, RP11-154D6.2, RP11-277I20.2, RP13-228J13.5,
HIF3A, AC006509.7, L34079.2, ENSAP2, MTCYBP3, RPL21P71, NEXN, RP11-38O23.4, ATRAID, NTNG1, HOXC10, JPH2, CLEC3B, PAN3, RP11-736I10.2, TBX5, CHMP3, SHOX, RP11-627K11.1, HS3ST1, SCRG1, H1-8, NPM1P49, NDN, HSFY3P,
ZNG1E, SGCA, RP11-209A2.1, CALHM2, RP11-40H20.5, PLA2G5, ATP5PO, P2RX1, SLC25A48, NEK8, TRIM13, LRRC3B, LMOD1, RPL9P31, C1orf54, TRPC4, SLC60A2P1, KCNIP4, VLDLR, TPPP3, ERHP1, LRTM1, INS-IGF2, LL22NC03-48A11.14, PPIAP7,
DBNDD2, KRT82, RBM24, PDK2, NCALD, DNAJB5, PPIAP13, RPL21P17, MYOCD, LIPH, GABARAPL2, MAOB, FRY, KRT8P37, UBTFL11, AC021016.7, RP11-333A23.2, NECAP1P2, RIPPLY2, RPS6KA6, RP11-232D9.1, OR4F7P, SBSPON, LRRC4C, RP5-1009N12.1,
AGTR1, AC009945.4, RP11-156P1.2, SMOC2, SPATA4, BTF3L4P4, MYLKP1, SMIM10, AC010412.1, AC022405.1, LRP1B, NOG, GTF2A1L, DHRS12, HSPB2-C11orf52, LGALS3, RP11-24B13.2, OSTCP5, RP11-156F23.2, UBQLN4P2, HEY2, MYOG, HMGN1P14, TAF13P2, OR7E1P,
MYRFL, TPPP2, ACKR4, PPP1R12B, RNF19BPX, ZNF847P, NF1P5, CTB-79E8.3, RPS26P28, RP11-813P10.1, VPS36, HERC2P9, FRG2GP, HMGCLL1, TMEM14DP, GTF2IP13, AC005758.1, UBE2N, ZNF688, RP11-90H3.1, KRTAP4-8, FABP5P5, TMOD4, MXRA8, RPL17P49
